Organism: Homo sapiens
Source: miEAA, GO Annotations indirect mature

microRNAs (131):
- hsa-let-7a-5p
- hsa-let-7e-5p
- hsa-miR-103a-3p
- hsa-miR-10b-5p
- hsa-miR-1199-5p
- hsa-miR-1208
- hsa-miR-1236-5p
- hsa-miR-1238-5p
- hsa-miR-124-3p
- hsa-miR-1245b-5p
- hsa-miR-1252-5p
- hsa-miR-1266-5p
- hsa-miR-1295b-3p
- hsa-miR-130a-3p
- hsa-miR-130b-3p
- hsa-miR-132-3p
- hsa-miR-1323
- hsa-miR-1468-3p
- hsa-miR-15a-5p
- hsa-miR-15b-5p
- hsa-miR-16-5p
- hsa-miR-183-5p
- hsa-miR-186-5p
- hsa-miR-18a-3p
- hsa-miR-1910-3p
- hsa-miR-1911-3p
- hsa-miR-192-5p
- hsa-miR-193b-3p
- hsa-miR-195-5p
- hsa-miR-1972
- hsa-miR-19a-3p
- hsa-miR-19b-3p
- hsa-miR-200b-3p
- hsa-miR-200c-3p
- hsa-miR-211-3p
- hsa-miR-215-5p
- hsa-miR-218-5p
- hsa-miR-2682-5p
- hsa-miR-26b-5p
- hsa-miR-301a-3p
- hsa-miR-301b-3p
- hsa-miR-30a-3p
- hsa-miR-30d-3p
- hsa-miR-30e-3p
- hsa-miR-3121-3p
- hsa-miR-3129-3p
- hsa-miR-3142
- hsa-miR-335-3p
- hsa-miR-335-5p
- hsa-miR-33a-3p
- hsa-miR-34b-5p
- hsa-miR-3616-5p
- hsa-miR-3666
- hsa-miR-369-3p
- hsa-miR-374a-5p
- hsa-miR-374b-5p
- hsa-miR-374c-3p
- hsa-miR-374c-5p
- hsa-miR-3934-3p
- hsa-miR-3942-3p
- hsa-miR-409-3p
- hsa-miR-424-5p
- hsa-miR-4270
- hsa-miR-429
- hsa-miR-4295
- hsa-miR-4303
- hsa-miR-4441
- hsa-miR-4466
- hsa-miR-4468
- hsa-miR-4482-3p
- hsa-miR-449c-5p
- hsa-miR-4518
- hsa-miR-454-3p
- hsa-miR-455-5p
- hsa-miR-4658
- hsa-miR-4758-5p
- hsa-miR-4762-3p
- hsa-miR-4765
- hsa-miR-4767
- hsa-miR-4795-5p
- hsa-miR-497-5p
- hsa-miR-515-5p
- hsa-miR-519a-3p
- hsa-miR-519b-3p
- hsa-miR-519c-3p
- hsa-miR-519d-5p
- hsa-miR-519e-5p
- hsa-miR-548aj-5p
- hsa-miR-548av-5p
- hsa-miR-548aw
- hsa-miR-548f-5p
- hsa-miR-548g-5p
- hsa-miR-548k
- hsa-miR-548n
- hsa-miR-548o-3p
- hsa-miR-548x-5p
- hsa-miR-5583-5p
- hsa-miR-5692b
- hsa-miR-5692c
- hsa-miR-5695
- hsa-miR-573
- hsa-miR-615-3p
- hsa-miR-627-3p
- hsa-miR-629-3p
- hsa-miR-6507-5p
- hsa-miR-6511a-5p
- hsa-miR-655-3p
- hsa-miR-6721-5p
- hsa-miR-675-5p
- hsa-miR-6751-3p
- hsa-miR-6753-5p
- hsa-miR-6754-5p
- hsa-miR-6760-3p
- hsa-miR-6768-3p
- hsa-miR-6790-5p
- hsa-miR-6808-5p
- hsa-miR-6816-3p
- hsa-miR-6838-5p
- hsa-miR-6854-5p
- hsa-miR-6893-5p
- hsa-miR-7112-3p
- hsa-miR-7112-5p
- hsa-miR-7113-5p
- hsa-miR-7159-3p
- hsa-miR-8054
- hsa-miR-8084
- hsa-miR-873-5p
- hsa-miR-877-5p
- hsa-miR-92b-3p
- hsa-miR-940
- hsa-miR-99b-5p

microRNA set: microtubule minus-end (GO:0036449)
